Transcription factor: Bcl6 (B cell leukemia/lymphoma 6) (part 1 of 2)
Species: Mus musculus
Database: TFLink, small- and large-scale evidence

Targets (5471):
Abcc9, Tmem184b, Slc39a4, Vwa5a, Cwc27, Cirbp, Ankrd16, Sspo, Galp, Tmem164, Zfp512b, Impa1, Catspere2, Ino80, Fcna, Zfp451, Map3k1, Pex5l, Slco3a1, Mrpl23, Uggt1, Dnpep, Ctsb, Ypel3, Cyp4a32,
Rnf43, Dusp10, Ptpa, Dnttip1, Fbrsl1, Osbpl8, Copg1, Ccdc85b, Gnl2, Gpam, Pyroxd2, Cyp4v3, Mindy1, Cklf, Ece2, Armc1, Jaml, Pim3, Gtf2f2, Skp2, Efnb2, Mtfmt, Coil, Cdc6, Cldn23,
Alg9, Git2, Zbtb44, Rin3, Gns, Acer2, Lpar5, Meaf6, Ccdc74a, Fmnl1, Marchf7, Thrsp, Ap1s3, Bst2, Pygb, Tatdn1, Trpm8, Timm17b, Bmp2k, Atg9b, Thbs3, Gm20503, Grb10, Mims2, Or55b10,
Efemp1, Stk38l, Cyp4f39, Casp16, Ttll5, Lmnb2, Zfp458, Icam1, Uroc1, Wdfy2, Apoa2, Klhl22, Etnk2, Mlip, Nsmce1, Ddx42, C1rl, Wasf1, Ankrd24, Ankdd1a, Traf7, Adgrg4, Pdhb, Neu3, Ppid,
Pcid2, Rnf139, Gm9776, Secisbp2, Prg4, Dapk2, Bnip2, Gpx4, Stox1, Npdc1, Ankrd6, Dclk1, Nostrin, Slc45a2, Fbxl5, Wac, Rnf166, Agpat3, Anapc4, Trabd, Egfr, Lrtm1, Sfxn1, Or4a47, Cpt2,
Rad51b, Hbegf, Prr19, Ppp1r3f, Cacna2d4, Mier3, Hip1, S1pr4, Tchp, Smpd2, Mup3, Ugt2b1, Hmgcs2, Atp6v0a4, Acad8, Scx, Igfals, Cnot8, Gm14214, Ensa, Zfp142, Ift22, Catsperd, Tsc22d3, Wars1,
Npr1, Atp6v0a2, Pik3r3, Slc22a23, Apon, Enpep, Cacna1c, Kiaa0100, Ell, Fah, Eif4e2, Rgs7, Rsph3b, Lonp1, Tmem87b, AA986860, Dhps, Marchf1, Mdga2, Adamtsl2, Rsrc1, Eef1g, Hexim2, Efcab9, Klhl35,
Dcaf5, Rnf123, Klk1b4, Brd1, Zscan12, Cops8, Niban1, Bcor, Ewsr1, Pttg1ip, Zscan20, Pabpc2, Stk16, Slc37a1, E130208F15Rik, Ccser2, Adra1b, Mcrip2, Esrp2, Kank2, Thoc6, Ogg1, Oplah, Hoxd4, Nipsnap1,
Arhgap24, Aifm3, Surf2, Gm3625, Itga2b, Ca14, Ube2d3, Cabp2, Aldh18a1, Cnot12, Snx27, Hkdc1, Magix, Rasal2, Or5p54, Rfc2, Ints8, Mia3, Resf1, Tsc22d1, Wapl, Capn5, Zfp141, Idua, C9,
Pde4d, Cflar, Ctif, Gm10277, Fgd5, Rpsa, Hnrnpr, Galk2, Foxred1, Sfrp1, Ssna1, Nxpe5, Fam20a, Dagla, Tmc1, Defb1, Gigyf2, Lgals8, Alkbh7, Zscan26, Cenpl, Glod4, Eif3d, Lancl2, Rdm1,
Cep57l1, Napsa, Calcrl, Trappc13, Ankrd33b, Pex7, Polr2b, Dennd2d, Tmod1, Commd5, Dhx30, Gbp2, Scap, Gata6, Gm11114, G6pc1, Plch1, Pmpca, Cript, Ramp2, Gal3st1, Zfp386, Alg5, Riiad1, Hsd3b1,
Cox7b, Sanbr, Or11m3, Camta1, Abl1, Ces1d, Acnat1, Itih1, Zfp933, Rbm4b, Atg2b, Sec31a, Kyat3, Cyp2c39, Dnm2, Bcl6, Macf1, Tgm2, Crip2, Zdhhc9, Arpc2, Nup88, 4930447C04Rik, Fbxo5, Uqcr10,
Abracl, Cyp2c50, Rgs14, Mup2, Mettl25, Or5p62, Amdhd1, Psmg4, Tmbim1, Acbd4, Irak2, Rpl41, Nudt6, Os9, Tsnaxip1, Plekhg3, Stk25, Aqp9, Stt3b, AA474408, Il18rap, Sumf1, Smndc1, Ogt, St6galnac6,
Ppm1d, Adnp2, Rigi, Baat, Slc17a1, Ybx3, Pdik1l, Fzd4, Znhit1, Gpsm1, Braf, Pla2g4a, Paxbp1, Tob2, Wwc2, Skap1, Swsap1, Cr2, Scarb2, Klf10, Zfp398, Atp7b, Mfn1, Fzd9, Asap2,
Tamm41, Gm28053, Cct8, Mat2b, Pdcd10, Sccpdh, Abhd14a, Nr1h3, Abca3, Slc38a3, Tekt2, Erc1, Albfm1, Man2a2, Cenpf, Map2k6, Kras, Pbld2, Slco1a1, St6galnac2, Sema3e, Spaca3, Ahcy, Ssbp2, Sorcs2,
Ugt2a3, Apip, Gmeb1, Arhgap23, Kmt5a, Tnc, Aldh6a1, Bap1, Gbp4, Wdr7, Ap1s1, Defb42, Tmed1, Rnf214, Mst1, Mindy2, Tmem267, Pdlim1, Ctdsp2, Rab3ip, Mrap, Cebpb, Osgin1, Jkamp, Ttc39b,
Srsf6, Ubqln1, Dnah14, Spata33, Stmn3, Ldah, Slc41a3, Lypla2, Steap4, Nadk, Gcsh, Tspan33, Fam219a, Wtip, Crx, Ftcd, Or51a10, Tm7sf3, Pex11b, Mlycd, Vps26a, Slc13a4, Tcp1, Nat8f2, Vwa5b1,
Ttll13, Dcaf1, Cspp1, Eef1akmt4, Serpina3m, Arhgef10l, Pycr3, Uchl5, Hmga1, Nomo1, Ppp2r2a, Rmc1, Rbp4, Zbtb49, Fancd2, Rbm34, Psen1, Fgl1, Prn, Gmpr2, Usp10, Dbf4, Grb14, Rnf186, Shb,
S100a7a, Palld, Atg9a, Adgrl3, Ldha, Aco2, Nradd, Fbxo21, Ppfibp1, Dnajc28, Mypn, Cdc23, Mmp9, Chd7, Or52b1, Dynlrb1, Ccdc47, Adss2, Gng5, Slc25a17, Ifitm3, Ybey, Fdxr, Or2ag20, Trpc5os,
Or4d10, AU040320, Mki67, Ccdc107, Hadhb, Spag16, Apex1, Trmt10a, Lrrfip1, Gdpd1, Dyrk1b, Sack1a, Cnpy4, Scamp3, Atp2c1, Ankzf1, Xrn1, Mtch2, Nle1, Ncbp1, Tstd1, Kcnip1, Hbp1, Hook1, Doc2b,
Mxra8, Abcb1a, Stk38, Sumo3, Pald1, Mogat1, Larp1b, Aox3, Gmeb2, Gcnt2, Macroh2a1, Ifi44l, Acbd5, Magi1, Cox17, Mrpl10, Xbp1, Fam234b, Pde4c, BC029722, Ctsc, Frem1, Plpp3, Usp42, Vnn3,
Klf11, Arih2, Xpo4, Mrm3, Nckap1, Vwa5b2, Pdhx, Col15a1, Itih2, Grem2, Rcc1, Ggnbp2, Galnt3, Naa15, Gpank1, Zfp748, Hlf, Pld2, Mtnd3, Slc39a14, Smurf1, Hectd4, Oasl2, Ndfip2, Ctla2b,
Dpep2, Phospho1, Rps6, Med27, Clpb, Arfgef1, L3mbtl3, Chmp2a, Hao1, Exph5, Serpina10, Cfap299, Zfyve21, Nedd8, Tle1, Hook2, Cdc16, Apaf1, Slc22a5, Mme, Il17a, Plekhm3, Il10rb, Adra1a, Unkl,
Noc4l, Ccm2, Zbtb12, Gpbp1l1, Fh1, Lingo3, Prlr, Ncoa5, Ikbke, Nr1h4, Hpd, Bbs7, Elapor2, Tifa, Decr2, Drg1, Srrm1, Msmo1, Stk10, Garre1, Rpl9, Gzf1, Ddo, Zfp407, Madd,
Tcta, Cbr3, Dars2, Nmi, Hgfac, Styx, Sf3b3, Foxq1, Ddit4, Sema3c, Mcmdc2, Tent5a, Snx12, Fas, Cyp2c54, Prxl2c, Abcc3, Ugt2b35, Nnmt, Serpina11, Heatr6, Acot5, Setbp1, Hdac7, Optc,
Adgrb3, Golph3, Zfp597, Mob2, Trim7, Slc22a7, Tor1a, Zbtb5, Cul2, Wrnip1, Katnb1, Plscr2, Acat2, Arl6, Zfp90, Adck2, Nelfe, Zfp687, Strap, Ccsap, Tmbim4, Thsd7b, Dhx34, Atp5f1e, Klf16,
Foxm1, Vps45, Ube2a, Fzd1, Csnk1e, Tmc2, Hsp90ab1, Lrrc56, Xpo6, Znrf1, Ppp1r3c, Adcy10, Prdx5, Cln8, Dusp28, Nfkb1, Mbl2, Ptprd, Jmjd6, Gm6658, Avpi1, Pfdn2, Yars2, Atp1a1, Tex264,
Ugp2, Slc30a1, Glul, Ttf2, Slc17a9, Lrrc46, Wdr31, Ghr, Atg10, Cd5, Gm49948, Ankrd40cl, Aspdh, Cfhr2, Nkain3, Carf, Cul3, Atg4b, Epha2, Ifnar2, Lrrc3, Recql5, Gtpbp4, Mafb, Caprin2,
Rab23, Pik3r1, Mapk14, Vcp, Zc3h7a, Vmp1, Evi5, Cped1, Snai3, Zfhx4, Cep70, Hacd1, Il20rb, Arl3, Tmem183a, Aspscr1, Zcrb1, Mrps27, Nbeal1, Wfdc16, Gemin5, Eif4g1, Rbm47, Zfp936, Atp8a1,
Unc80, Pax1, Tlcd3a, Ahcyl1, Spsb4, Snapc2, Cdk12, Sardh, Raet1e, Gm10720, Fgf2, Prrc2c, Or6f2, Acaa1a, Ngdn, Atg14, Zbtb7b, Bloc1s1, Vdr, Bcr, S100a1, Map2k4, Clk1, Tmem98, Btf3l4,
Ampd1, Slc39a1, Poli, Itgb1, Nelfa, Leng9, Nudt19, Ctcf, Wars2, Itpka, Kng2, Agps, Cda, Eif2s2, Arhgap26, Zfyve27, Sepsecs, Ptx4, Trmo, Mavs, Gtf3c2, Lyn, Serac1, Klf13, Lonp2,
Cbx7, Zfp706, Pappa2, Spink10, Bcat2, Gnmt, Tubgcp4, Ugt1a1, Slk, Cpsf2, Coro6, Arrdc1, Nfx1, Tmem140, Mepce, Gm11175, Smurf2, Rfesd, Pbk, Klhl8, Zbtb14, Cep131, Lgals9, Cep162, Trrap,
Tk1, Hspa8, Ackr1, Apoc3, Brap, Ddx51, Sav1, Cdh2, Bcl7b, Dph7, Twsg1, Akr1c6, Kirrel3, Tbc1d31, Traj42, Adck5, Got1, Prpf38b, Zbtb17, D930048N14Rik, Mup7, Tent4a, Ly6g2, Gtf3a, Tmem177,
Ripply1, Tfrc, Ikzf4, Btg2, Fam174c, Cdx1, Smu1, Sema6b, Brpf1, F11r, F9, Gclm, Efr3a, Sipa1l2, Sh3rf2, Adh7, Erp44, Tmtc2, Poldip3, Neurod4, Sec14l2, Zfp383, Tnip1, Lactb2, Esr1,
Reps2, Dgkb, Myo15b, Aifm1, Paf1, Polm, Sox9, Usp45, Hdgf, Sri, Cmtm2a, Zfp64, Csnk1g2, Utp11, Pbx3, Itga6, Pfas, Pln, Ufsp2, Gm28778, Klc1, Sertad4, Col27a1, Gdf5, Skil,
Msl2, Cmc2, Gm10800, Sod1, Tars1, Slco6d1, Pabpc4, Ablim1, Cyp2a22, Scfd2, Krtcap2, Oaf, Cidec, Them7, Pcna, Usp2, Sowahb, Tmem143, Id2, Dicer1, Itpr2, Plp2, Pard6g, Itgam, Strip1,
Asxl3, Bdh1, Gng7, Ankrd52, Lgals3bp, Hspa14, Tlr12, Acy3, Tmem60, Alox15, Etv6, Mob4, Ndel1, Ip6k1, Ucp2, Slc25a35, Tulp1, Slc6a13, Pde7a, Fhad1, Sowahc, Utp14b, Tmem86b, Wsb1, Sox7,
Agfg1, Eeig2, Mynn, Tubgcp2, Prr14, Inhca, H3-3a, Ece1, Thrap3, Phlda1, Iyd, Grin2b, Atg7, Zfp777, Dnajb3, Hmgcl, Zfp867, Aqp8, Mthfsd, Atp13a2, Msra, Eda2r, Ccdc138, Serpina3f, Egr2,
Papola, Shld2, Cyp2f2, Aph1b, Ces2e, Deptor, Lzts3, Arid1a, Zfp623, Srpk2, Invs, Stom, Bend6, Ski, Nat8f1, Lgr4, Rab32, Mknk2, Galnt9, Mybbp1a, Tsku, Lypla1, Asf1b, Fhip2b, Rpl18,
Pef1, Tor1aip2, Spaca6, Prkar2a, Nudt3, Gpc4, Zfp689, Or2t45, Klhl9, Raet1d, Dnajc11, Muc2, Pter, Stx5a, Setdb2, Cenpq, Gng13, Otud7b, Adipor1, Zfp942, Pxn, Trim59, Pdlim7, Ccdc54, Timm44,
Gls, Nuak2, Sqstm1, Rad54b, Proc, Trp53inp2, Glp1r, Bco2, Aqr, Cbr4, Nap1l4, Dlgap4, Ccdc146, Arsk, Slfnl1, Rsu1, Gm42957, Pdk4, Vcpip1, Stx16, Arfgef2, Skp1, 4931429L15Rik, Adh4, Calr,
Gm10382, Rnase4, Prps1, Nubp2, Gde1, Gnpnat1, Wnt5a, Parp3, Mup6, Htra3, Rtn4r, Sin3b, Ak4, Daglb, Sdc3, Txn2, Ap5b1, Stag2, Smarcc2, Inpp5f, Nae1, Parp11, Ppfibp2, Phf1, Echdc3,
Aip, Dck, Paxip1, Rpia, Gamt, Pnma2, Egr1, Txnip, Pnpla2, Gsr, Psmd5, Trafd1, Cdc73, Pofut1, Eif5b, Ddx18, Cyp2a12, Prps1l3, Wdr95, Ankrd40, Hectd2, Cse1l, Ago3, Gpat3, Ccnk,
Zfp696, Syt2, Ephb4, Tbc1d8, Asgr2, Myzap, Slc17a4, Lrrc59, Hsdl2, Zdhhc7, Ces1f, BC034090, Dnai7, Sult2a8, Ttll9, Hdac5, Pstk, Iqcc, Ttyh3, Abtb2, Bbox1, Ccdc40, Nt5dc1, Snx14, Igsf8,
Tmx3, Tex14, Rab3c, Urgcp, Hyou1, Rps15a, Gsta4, Cyp2d26, Spns2, Saxo1, Pcyt2, Etfb, Hnrnpa0, Tssc4, Ttc22, Dnajc19, Hcfc1r1, Psmb2, Tmem131, Tacc3, Nfe2l2, Aldh1a1, Dkk4, Tert, Dmgdh,
Rdh9, Nemf, Fam169b, Ncmap, Ndufa3, Dennd1b, Med19, Cdcp1, Otc, Egfl7, Hp, Arf5, Ttc39c, Nacc1, Dhrs4, Ulk2, Gm20441, Glt8d1, Rasgrp4, Cep104, Erg28, Col18a1, Col16a1, Tex12, Brwd1,
Snai2, Cadm2, Pacc1, Pde8a, Pigyl, Ankle2, Mid1ip1, Cyp2c67, Ltk, Fbxo22, Aprt, Fbxw10, Rcbtb1, Abca6, Crebl2, Adam23, Prss43, Aak1, Mkln1, 1810062G17Rik, Szt2, Acsm5, Pzp2, Slit2, Cbl,
Fbxo42, Exosc8, Ddi2, Iqgap2, Ldlrad3, Llgl1, Cdca7, Zfp638, Sh2d4a, Ptpra, Mttp, Smc3, Szrd1, Gck, Irf2bp2, Mff, Ptpn3, Nicn1, Slc7a5, Nr4a3, Tapt1, Ndufs3, Nfib, Ndor1, Fcho2,
Ift122, Rab15, Tet1, Rnf157, Camk2d, Smad7, Mad2l2, Wdr74, Plekhg1, Ssbp1, Gpd2, Gpx8, Creg1, Bag5, Rasgef1c, Or2ag1b, B3glct, Ccl24, Idh1, Lmtk3, Tfeb, Sqor, Lrrfip2, Samd4, Pan3,
Them6, Wdr81, Msrb1, Sdr9c7, P4ha1, Usp3, Smim3, Cyp2a5, Tet3, Ttc28, Abcg8, Smlr1, Dpf1, Slc1a2, Rnf152, Cenpn, Ddhd2, Rhno1, Cnmd, Jakmip1, Galntl5, Adck1, Slc35g1, Mms19, Arih1,
Chst7, Gpr146, Bcs1l, Cdkn1b, Ift172, Bcl2l1, Mapk6, Pkia, Parp12, Ptgr3, Akr1d1, Surf1, Cdkn1a, Rcan3, Zbtb7c, Lats2, Bhmt, Limd2, Msh5, Mid1, Serpina1c, Zfp36l1, Gpr84, Dhrs7, Tlr7,
Exosc2, Pelo, Isoc1, Spag9, Hcar2, Clcn4, Mbtps2, H3c2, Ell3, Tlr3, Tubb2a, Col12a1, Atl2, Ces1g, Spg21, Sugp2, Spag8, Or10al7, Or1m1, Hibadh, Grn, Atp13a5, Cdc42bpg, Gsdmd, Fbxo33,
Dnah6, Becn2, Ilrun, Elovl4, Ip6k2, Tmem229a, Wrap53, Elovl1, Cldn18, Dph3, Gm29394, Spon2, Arhgap28, Fip1l1, Atp2c2, Chpt1, Fndc3a, Nfkbia, Sesn1, Dbi, Snf8, N4bp3, Klf9, Spin1, Rpgrip1,
Polg2, Chic2, Tpgs1, Chd2, Fgb, Usp20, Ighv7-1, Ap3b1, Plekhf2, Gnpat, Gm10309, Rdh7, Mug1, Npsr1, Crb3, Pros1, Flacc1, Zfp112, Gckr, Ighv5-9-1, Atrn, Ddx19a, Phf20, Ankrd29, Fgfr1,
Chd4, Ube2j1, Irf5, Ppp5c, Csmd2, Mocos, Il1r1, Sall3, Crk, Ascc1, Scamp5, Sos2, Pag1, Rffl, Coq10b, Slc6a9, Ackr2, Ap4e1, Zfp595, Smap2, Kansl3, Nsa2, Fbxo7, Rgs9bp, Trpv1,
Dnajc7, Maml1, Shc1, Cdk9, Rxra, Plcl2, Slc6a21, Csmd3, Drd4, Psmd13, Ptpn22, Mcfd2, Gfod1, Tnfaip8, Mrpl15, Atat1, Gss, Nusap1, Ccdc30, Lect2, Etnppl, Tnfsfm13, Cyp26a1, Slc60a2a, Camk2n1,
Ido2, Gapdhrt, Apoe, Ankrd13a, Vdac3, Pitx3, Plekhb2, Zfp790, Angptl4, Hrob, Yjefn3, Washc3, Asb4, Grk5, Sdf4, Selenbp2, Nudt7, Zfp12, Stx18, Tmem144, Pbld1, Fam167a, Usp36, C130050O18Rik, Rbpms,
Zfpl1, Adipor2, Dpysl3, Parl, Ergic1, Adtrp, Coprs, Jmjd1c, Baz1b, Hsd17b12, Iqce, Utp4, Sox15, Cdkl1, Ubr4, Kat7, Ripor3, Rab11fip3, Siral2, Fndc4, Sp6, Ica1l, Acaca, Ccdc125, Pgr,
Ppfia2, Kdm4a, Plekha6, Emc3, Atxn2, F13b, Fam110b, Nans, Bccip, Nbea, Lap3, Hyls1, Snupn, Cdk11b, Strip2, Osbpl5, Rft1, Fzr1, Clk4, Anapc2, Rpl22, Dlgap1, Ddx25, Irgc, Mrpl45,
D130043K22Rik, Usf1, Apoc2, Mat1a, Zfp459, Naa30, Ripk3, Taf4, Nsmf, Dbp, Babam2, Bmi1, Gm43191, Dock9, Slc15a4, Ehbp1, Pex11g, Nfyc, Vtn, Slc25a39, Mapkapk3, Arl4a, Antxr2, Matk, Zfp866,
Synj2, Dock11, Omd, Ogdh, Ifnar1, Actn4, Ficd, Aldh9a1, Ninj1, Acap3, Rpl11, Atp1a2, Nfxl1, Ttll8, Mtnd5, Jak2, Nkiras1, Camk1d, Tacc1, Ints4, Abhd18, St3gal6, Pheta2, Morf4l2, Akap8l,
Lrrc61, Rhbdl3, Tm9sf4, Fam3c, Spata19, Gm10718, Mturn, Mup20, Kif1b, Gm20695, Gbp6, St7l, Vps26c, Prdm11, Pprc1, Otof, AU041133, Slc19a2, Abcb11, Kbtbd3, Krt8, Batf, Atp5pf, Vapb, Rasal1,
Ccnf, Kbtbd2, Rc3h1, Arl8a, Dph5, Erp29, Anks1b, Adcy6, Entpd5, Stk35, Cyth3, Numb, Pex12, Ndufa7, Ppp3r1, Nav2, Pus10, Kdm7a, Rad23a, Uck2, Snrk, Notch3, Cisd1, Ggnbp1, Sec61a2,
Csad, Slc67a1, Tmem19, Ifi47, Suox, Slc25a28, Atxn1, Tmem150a, Amdhd2, Moap1, Cbx2, Gse1, C1s1, Fra10ac1, Oit3, Chst9, Plekho1, Fam227b, Spdye4b, Usp25, Il22ra1, Ehd2, Fcsk, Jarid2, Elavl1,
Cnpy1, Arhgap40, H2ac18, Dab1, Zfp36l2, P3h1, Tmem219, Upk2, Echdc2, St8sia1, Tmem38b, Shq1, Rora, Ptpn2, Mdh2, Trmt10c, Smtnl2, Topbp1, Aasdh, Scaf11, Acaa1b, Bola3, Ptprc, Plod3, Polr2h,
Atg2a, Adgrl2, Rnf38, Fnbp1, Sbds, Tcp11l1, Atad3a, Pwwp3a, Lrp4, Cd160, Sebox, Tfap2b, Ggt6, Dusp3, Zmat5, Rap1gds1, Suds3, Tmcc3, Lcor, Sik3, Ubc, Ccnd3, Cdk13, Cyp2c69, Niban2,
Sat1, Zfp7, Cd14, Phf5a, Gm21738, Ngef, A1cf, Rab5c, Hif1a, Tmem237, Ptp4a1, Rexo4, Slc35d1, Cbfa2t2, Jpt1, S1pr2, Mast1, Fam47e, Cblc, Mt1, Sec24d, C8b, Dvl2, Gin1, Pop4,
Epdr1, Ccr1l1, Mtbp, Sorbs2, Cab39, Dpm1, Tbck, Itpa, Zbtb20, Zfp827, Hsd17b13, Rap2c, Cth, E030025P04Rik, Bach2, Gipc2, Dot1l, Med9, Sptbn4, Parn, Angel1, Pkn1, Ehhadh, Sult2a4, Tgif1,
Tcf4, Zfp410, Skic8, Tas2r143, Arpin, Ccdc169, Slc51b, Syt10, Myg1, Pithd1, Tcf7l2, Tbc1d10a, Sh3bp1, Rbm41, Zc3h11a, Senp3, Sucla2, Nuf2, Eral1, Nufip2, Elf2, Sphk1, Pomt1, Lbp, Zfp566,
P2ry14, Mib1, Ctsh, Crls1, Gm5600, Gm10840, Bivm, Dennd5a, Gc, Gm10032, Rsad2, Fmo1, Lama5, Sec16a, Sdc4, Map3k13, Eif2b3, Vmn2r110, Cdc42se2, Or9m1b, Gemin2, Trmt13, Slc2a4, Shmt1, Ugt3a2,
Oxsm, Vav1, Cit, Lpp, Nop53, Tyw5, Rrad, Fkbp4, Dtx3, Pdcd4, Golim4, Smyd2, Gm20422, Slbp, Wdr5, Elobl, Vps54, Tbxa2r, Dyrk3, Hes1, Cyp3a59, Cpn1, Crebzf, Akap9, Tbx3,
Cbx4, Mroh1, Mettl22, Slc16a10, Rb1, Rnaseh2c, Rnf130, Tmem8b, Tnfrsf10b, Ptgis, Srgap2, Tent2, Rps24, Pcca, Gcdh, Kat14, Plaa, Cdc34, Hsdl1, Mtfp1, Sphk2, Rarg, Cep95, Cstf3, Cyp17a1,
Mtmr7, Zfp456, AI182371, Zfyve19, Plekha8, Zfp212, Myo5a, Tmem39b, Hnrnpul2, Dcaf6, Vwa2, Gdpgp1, 1700056E22Rik, Ptprk, Ptgr2, Otub2, Dapk1, Habp2, Ttc32, Axin2, Xab2, Dmc1, Usf2, Mog, Il9,
Fuz, Ckap4, Pou4f1, Has2, Gnaq, Ssu2, Papss1, Ubb, Cfap52, Tnk2, Slco1a8, Agap3, Zfp217, Ikzf5, Cxcl11, Ddx17, Rarres1, Tmem54, Epas1, Bmerb1, Snrpa, Bpnt1, Cd27, Naa12, Stx12,
Slc23a1, Mlf2, Zswim8, Slc39a3, Nexn, Pgap2, Tmem25, Rnf5, Cryzl2, Atn1, Dppa2, Vgll4, Ntmt1, Nr2f6, Adgrv1, Acap2, Amacr, Scn8a, Fbxo24, Vps4a, Saa4, Gkn3, Crot, Kmo, Trit1,
Phf3, Gcnt1, Mtpn, Mfap1b, Apcs, Capzb, Ddah1, Zfp27, Fastkd2, Acer3, Cracd, Upk3bl, Arl15, Ndufb6, Rnf13, Pah, Tgfb2, Acad11, Itih4, Sf3a1, Alpk1, Tmem63b, Cyp2c37, Gen1, Rpl13a,
Fgd2, Rnf168, Pole4, Zdhhc18, Alad, Rassf8, Satb1, Top6bl, Phf12, Ighv3-8, Mpz, 6820408C15Rik, Map6, Uqcc2, Snrnp27, Ankrd27, Dnajb9, Trim80, Pip4k2a, Igsf3, Pck1, Trim45, Anp32e, Zc3h12a, Thumpd3,
Sult2a3, Epb41l4b, Marveld1, Sirt4, Hspa5, Rgs16, Sec23b, Rock2, Scly, 2310061I04Rik, Rab3gap2, Chmp6, Sema4b, Clu, Decr1, Xiap, Spry4, Lamp2, Ccdc68, Bbof1, Akt1, Zfp113, Mafg, Cmya5, Tceanc2,
Zfp58, Rhpn2, Fahd2a, Fn1, Rab7, Cops7b, Nags, Kctd17, Oxa1l, Med6, Sema6d, Arsg, Npc1, Cdv3, Prame62, Bcap29, Ddx10, Dna2, Slc5a5, Txndc15, Treml4, Ankrd44, Nucleolin, Klhdc2, Anp32a,
Tent5c, Gm4779, Cux1, Cimap3, Baz2b, Arhgef2, Pfdn6, Ttc1, Trmt1, Cldn14, Irf1, Noxo1, Myoz2, Abca8b, Dhx32, Ikbkg, Klhl18, Sdhaf4, Kcnt2, Pak1ip1, Dipk1c, Mtco1, C1ql2, Tmem129, Cabcoco1,
Ccdc38, Gm826, Tor1aip1, L3hypdh, Cyp2d9, Tmem147, Trp53i13, Kntc1, Rabl3, Hspa2, Zeb1, Lipc, Lims2, Nsun4, Gtf2h5, Farp2, Acsf2, Mcf2l, Urod, Gstm1, Tymp, Atf1, Fmn2, Sgk2, Scyl2,
Hjv, Atp4a, Tmem63a, Gimap6, Pctp, Or2b6, Slc25a47, Ppil2, Idh2, Prodh2, Ccz1, Trmt1l, Gxylt1, H1f0, Mettl4, Ugt1a5, Ppm1k, Melk, Tfdp2, Nqo2, Rpl23a, Tshz1, Bmpr2, Lcn2, Nlrp12,
Epn2, Esrp1, Serpine1, Mettl3, Azgp1, Slc22a1, Depp1, Urah, Ing4, Fam161b, D7Ertd443e, Ino80c, Dnajb6, Ciao3, Abce1, Fancc, Pm20d2, Cisd2, Bbc3, Rabggta, Ccdc162, Aldh5a1, Ank2, Fasl, Rsrp1,
Lzts2, Adam12, Zbtb41, Trim66, Cyp8b1, Slc4a9, Septin11, Fgfr3, E2f1, Ranbp2, Nectin1, Trmt112, Rhoa, Def8, Usp18, Pds5a, Ankrd13c, Rasgrf1, Prss36, Hpf1, Dcun1d1, Cubn, Cyp2c40, Tcf7, Gpr35,
Syngr2, Lrp5, Nup85, Galnt10, Rdh16f1, Hsd11b1, Irak3, Ankrd9, Thumpd1, Vangl1, Prokr2, Lrch1, Cct5, Spty2d1, Dffb, Tbc1d13, Pgp, Tex2, Rbm43, Septin6, Ankmy1, Fam114a1, Isca2, Myo5b, Camk2a,
Klb, Vac14, Slpi, Mast2, Glipr1, Rab18, Trpm2, Gstt1, Tspan12, Nherf1, Necab2, Or5p59, Rtf2, Atp8b1, Eci1, Amd1, Dnase2a, Orc5, Rasl11a, Mob1a, Gtf2e2, Nrdc, Dhx35, Apobec1, Gpr180,
Eno3, Slc41a1, Narf, Gm28041, Pigr, Dlg1, Ipo11, Lcorl, Rbm19, Man2b1, Cct4, Nfix, Pnrc1, Fcf1, Avil, Nox4, Card9, Ddc, Gstm4, Celf2, Kcnb1, Ikzf2, Tmem18, Eno1, Slc2a2,
Trpc4ap, Afmid, Nt5el, Padi2, Or5an1c, Aldh1l2, Slc7a14, Bora, Lpgat1, Anks1, Krt17, Rapgef6, Ep400, Cox18, Gripap1, Slco2a1, Cyb5r1, Hacl1, U2af2, Lgi4, Sult1c2, Gfpt1, Sirt5, Aebp2, Btnl9,
Atrnl1, Glyctk, Rbm22, Sun2, Mei1, Drap1, Uox, Clint1, Ccl5, Hivep2, Magi3, Pard6b, Sgtb, Akip1, Rpl21, Rusf1, Csf1, Mpv17, Gm5084, Nfil3, Dusp2, Gm43302, Eml3, Dipk2a, Ighe,
Eif3a, Shisa8, Tmco4, Exd1, Tgfbr2, Faah, Cers6, Gskip, Dusp6, Pex13, Tmem89, Cnot6, Perp, Bex4, Trnt1, Ndufab1, Ppp2ca, Tenm4, Peli1, Cnst, Lcp2, Fetub, Pus7, Aass, Hmgcr,
Spp2, Prrc2a, Etfbkmt, Fgfr4, Snx9, Elf1, Cpne5, Arpc4, Donson, Retreg2, Arhgef7, Il6st, Tkt, Dclre1c, Spred1, Txnl4a, Slc25a53, Slc26a1, Nelfb, Slc16a12, Zfpm1, Taok3, Caap1, Upp1, Entr1,
Vstm5, Ppp1r16a, Asah1, Mthfd2l, Lamc3, Synpr, Mars1, Arl10, Lrrc27, Tspan4, Psmc6, Aspa, Edem3, Kcna2, Arpp19, Phip, Tnpo3, Cp, Dyrk2, Ociad2, Snrnp35, Mettl24, Ces3b, Gcgr, Cyfip2,
Pcdhgc3, Sf3b1, Ogfrl1, Pank1, Acot12, Gm20449, Tsn, Sirt1, Mbtps1, Hdhd3, Pml, Derl3, Prdm2, Slc38a4, Atp11a, Tshz2, Ppfia3, Il17re, Akr1c19, Depdc5, Ctdspl2, Diaph1, Laptm4a, Fbxo25, Fabp5,
Entpd7, Zfp707, Nat14, Cox4i1, Tfb2m, Ms4a4c, Prdm6, Cyp2b19, Arhgef19, Ro60, Mbip, Pcolce, Nlgn3, Tex13a, Edn1, Zkscan5, Cbs, Slco5a1, Pja2, Sergef, Arsb, Ankrd23, Pold3, Tbpl1, Mocs2,
Hipk3, Gramd1b, Letmd1, Vps33b, Sh3gl3, Eif2b1, Ctbp1, Atosb, Mroh2a, Tgtp2, Sgk3, Nt5c2, Ticrr, Pcgf1, Brca2, Swt1, Supt20, Ergic2, Galr3, Ctnna1, Eid2b, Klhdc8a, Ppara, Armh3, Qrich1,
Dip2b, Zfp354b, Mtmr4, Cyp3a57, Ulk1, Armc6, Eef1akmt1, Fry, Trpm1, Serpina5, Ube2r2, Rttn, Kcnc1, Tmtc4, Mettl14, Pcx, Polr3e, Cd36, Phrf1, Relt, Ano9, Podn, Atf6, Hnf1a, Abcd4,
Akr1c20, Ccdc3, Parva, Chp1, Fstl3, Oser1, Rnf227, Ang, Meig1, Ube4a, Tlr11, Zfp385b, Rpl29, Saysd1, Gsto1, Msantd3, Oip5, Ric8a, Tcea1, Ifi204, Slc30a10, Mettl23, Snx24, Glmn, Golgb1,
Fgd4, Gpsm2, Bcl2l13, Sult5a1, Pitpnm2, Dnaaf11, Fam13a, Chfr, Cald1, Cdon, Aph1a, Fntb, Alas1, Aco1, Coa8, St3gal5, Trmt11, Hdac4, Atp5me, Tusc2, Ciroz, Fhit, Hyal2, Bptf, Klf15,
Elac2, Boll, Entpd1, Abhd11, Rccd1, Scn1b, Stk11, Tmigd3, Mfn2, B3galnt1, Bcas1, Rad1, Cep85, Lbhd1, Stat3, Fam53a, 2200002D01Rik, Zfp619, S100a13, Cd247, Nr1h5, Eftud2, Tmem70, Prdx2, Rps14,
Ager, Cyth1, Naca, Mcmbp, Svil, Hivep1, Cope, Appl2, Acsm1, Ssx2ip, Hspd1, Nfu1, Eif2ak3, Sgk1, Tirap, Gpaa1, D630039A03Rik, Anks4b, Srp68, Ctrc, Gbp9, Smim19, Dnase2b, Pilrb2, Cerkl,
Fam187b, Surf4, Ift38, Uck1, Ddx47, Or1j4, Ephb2, Tuba4a, Dnajb14, Pllp, Oas1e, Amfr, Tmem65, Hpgd, Susd6, Pabpn1, Kbtbd4, Cdca5, Eif4a3, Gm9881, Gins1, Acot8, Fam221a, Ndufaf3, Raly,
Bsnd, Sptb, Catsperg1, Socs4, Rph3a, Dlk1, Zswim7, Kdm5d, C2cd3, Scn2a, Prpf19, Tmem39a, Olr1, Rprd2, Higd1b, Arrdc3, Entpd8, Zfp661, Dpyd, Gm9955, Ctnnb1, Ca5a, Dop1b, Hjurp, Fgg,
Pemt, Tdg, Itsn1, Sde2, Steap3, Kpna4, Zcchc3, Myo10, Padi3, Kdm2b, Nasp, H1f1, F12, Aldh16a1, Mdh1b, Ccdc77, Slc39a8, Il23a, Prnp, Mthfr, Slc41a2, Ifi30, Pxmp4, Wbp1, Ppp3cc,
Spc24, Cyp2e1, Gsta2, Nrxn2, Cfb, Cdyl2, Mlxipl, Foxp1, Sympk, Zfp846, Anxa5, Plod1, Srcap, Gtf3c6, Zbtb46, Ccnl2, Parp6, Mpp4, Dtx4, Prkag2, Iigp1c, Lrwd1, Rpusd4, Tmem41b, Dglucy,
Rufy2, Bltp1, Atg13, Wdr83os, Alcam, Snx5, Gpr153, Nkx3-1, Itga5, Styxl1, Vpreb3, Trim3, Bmf, Pde1a, Nup205, Septin4, Dph6, Wdr62, Inpp5k, Podxl, Abcb6, Pnpo, Rgs3, Tor1b, Tlcd2,
Fbxl18, Josd1, Mrps18a, Slc1a4, Nid2, Gpatch2, Ext1, Cdk5rap1, Stag1, Mzt2, Cog2, Tdrd5, Dusp16, Ptch1, Ffar4, Dctn6, H6pd, Arhgap33, Ovca2, Nab1, Slc25a13, Wipf3, Mvp, Akr1c14, Fgf1,
Oaz3, Qrfpr, Rnf222, Arhgap6, Xkr9, Smg1, Rab42, Fam107b, Thnsl1, Serpinb8, Hmgn1, Zdhhc5, Vamp4, Bckdhb, Cdk5rap3, Chmp5, Fubp1, Blvrb, Anln, Cept1, Gtpbp1, Lrg1, Supv3l1, Rnd1, Ankrd10,
Irag2, Rtl9, Ebpl, Prpf40a, Slc44a1, Ncor2, Rorc, Cobll1, Top3b, Bcl3, Pttg1, Gm28044, Polr3c, Nudc, Rabep2, Sfr1, Gm4952, Nphp3, Synpo, Cpne3, Nde1, Inf2, Stub1, Aarsd1, Hnrnpa2b1,
Pbx4, Smim35, Miga1, Ttll6, Tmem203, Inava, Grb7, Ugt2b37, Mlkl, Tbc1d10b, Hectd1, Uqcrfs1, Ptges3, Dpp9, Nr1d2, Amz2, Mrpl38, Arpc1b, Ube2o, Flvcr2, Eif2b5, Aig1, Ypel5, Pi4ka, Scarb1,
Ppie, Ifnlr1, Zdhhc13, Hpx, Eaf2, Mecom, Plcg1, Mapda, Dsg4, Traf1, Wdhd1, Mcm4, Nras, Gfra4, Frmd6, Rwdd3, Zc3hav1, Shld1, Tmem68, Ciao2b, Cyp3a11, Atp2b2, Rhbdd1, Lrig3, Atrip
